GO term: dihydroorotate dehydrogenase activity
Species: Gallus gallus
Database: Gene Ontology annotations
Description: Catalysis of the reaction: (S)-dihydroorotate + A = AH(2) + orotate.
Identifier: GO:0004152
Parent terms: is a oxidoreductase activity, acting on the CH-CH group of donors
Child terms with annotated genes: dihydroorotate dehydrogenase (quinone) activity (1)
Aspect: molecular function
Evidence codes: IBA biological aspect of ancestor; IEA electronic annotation

Genes annotated directly (1):
- DHODH (dihydroorotate dehydrogenase (quinone)): enables, IEA; IBA
